Gene list: HP_FRAGMENTED_ELASTIC_FIBERS_IN_THE_DERMIS
Species: Homo sapiens
Database: MSigDB 2026.2.Hs, Human Phenotype Ontology
Description: Fragmented elastic fibers in the dermis. Elastic fibers in the dermis exhibit an increased number of breaks associated with disorganization of the structure of the elastic fibers. []
Exact source: HP:0025167

Members (11):
ALDH18A1, ATP6V0A2, ATP6V1A, ATP6V1E1, CCDC91, CYP26C1, EFEMP2, ELN, FBLN5, GGCX, LTBP1
